Relations of Homo sapiens SLC16A2 in MSigDB transcription factor motif sets, through Pathway Commons

SLC16A2 has its expression controlled by ETS1; FOXA1; FOXO4; MAZ; PAX4; SP1; TFDP1.